dUMP kinase activity
Schizosaccharomyces pombe, Gene Ontology annotations

Catalysis of the reaction: ATP + dUMP = ADP + dUDP.

Identifier: GO:0120136
Synonyms: ATP:dUMP phosphotransferase activity; deoxyuridine monophosphate kinase activity; dUMP-kinase activity
Parent terms: is a deoxynucleoside phosphate kinase activity, ATP as phosphate donor
Aspect: molecular function
Evidence codes: IBA biological aspect of ancestor; IGI genetic interaction

Genes annotated directly (1):
- tmp1 (thymidylate kinase Tmp1): enables, IGI with SGD:S000003818 PMID:1327149; IBA
